Relations of Homo sapiens CCT2 in MSigDB transcription factor motif sets, through Pathway Commons

CCT2 has its expression controlled by HSF1; LEF1; SP1.